# Myocardial infarction

Organism: Homo sapiens
Source: miEAA, MNDR precursor

microRNAs (546):
hsa-mir-101-1, hsa-mir-499a, hsa-mir-421, hsa-mir-198, hsa-let-7a-1, hsa-mir-409, hsa-mir-373, hsa-mir-33a, hsa-mir-18a, hsa-mir-362, hsa-mir-181d, hsa-mir-523, hsa-mir-215, hsa-mir-296, hsa-mir-411, hsa-mir-92b, hsa-mir-139, hsa-mir-212, hsa-mir-376c, hsa-mir-516a-2, hsa-mir-521-2, hsa-mir-636, hsa-mir-572, hsa-mir-190b, hsa-mir-520f,
hsa-mir-181a-1, hsa-mir-548a-3, hsa-mir-942, hsa-mir-615, hsa-mir-494, hsa-mir-330, hsa-mir-365a, hsa-mir-612, hsa-mir-133a-2, hsa-mir-502, hsa-mir-125a, hsa-mir-498, hsa-mir-151a, hsa-let-7g, hsa-mir-659, hsa-mir-525, hsa-mir-545, hsa-mir-200a, hsa-mir-2355, hsa-mir-1-1, hsa-mir-605, hsa-mir-512-2, hsa-mir-641, hsa-mir-29b-2, hsa-mir-518f,
hsa-mir-765, hsa-mir-99b, hsa-mir-589, hsa-mir-488, hsa-mir-181a-2, hsa-mir-151b, hsa-mir-504, hsa-mir-138-1, hsa-mir-99a, hsa-mir-138-2, hsa-mir-196a-1, hsa-mir-1260a, hsa-mir-423, hsa-mir-23a, hsa-mir-197, hsa-mir-519a-1, hsa-mir-194-2, hsa-mir-758, hsa-mir-561, hsa-mir-505, hsa-mir-614, hsa-mir-300, hsa-mir-1909, hsa-mir-320a, hsa-mir-150,
hsa-mir-518b, hsa-mir-591, hsa-mir-335, hsa-mir-129-1, hsa-mir-767, hsa-mir-517c, hsa-mir-522, hsa-let-7f-2, hsa-mir-513a-1, hsa-mir-448, hsa-mir-517a, hsa-mir-1228, hsa-mir-210, hsa-mir-378e, hsa-mir-1302-1, hsa-mir-548b, hsa-mir-367, hsa-mir-3179-3, hsa-mir-516b-1, hsa-mir-199a-1, hsa-let-7a-2, hsa-mir-3148, hsa-mir-328, hsa-mir-378g, hsa-mir-1180,
hsa-mir-377, hsa-mir-133a-1, hsa-mir-708, hsa-mir-544a, hsa-mir-1258, hsa-mir-326, hsa-mir-187, hsa-mir-92a-2, hsa-mir-519b, hsa-mir-1247, hsa-mir-1323, hsa-mir-3130-1, hsa-mir-195, hsa-mir-9-3, hsa-mir-382, hsa-mir-302f, hsa-mir-221, hsa-mir-583, hsa-mir-10b, hsa-mir-487a, hsa-mir-617, hsa-mir-519e, hsa-mir-766, hsa-mir-515-1, hsa-mir-552,
hsa-mir-340, hsa-let-7i, hsa-mir-370, hsa-mir-320e, hsa-mir-320c-2, hsa-mir-15a, hsa-mir-191, hsa-mir-2861, hsa-mir-499b, hsa-mir-1236, hsa-mir-4306, hsa-mir-642a, hsa-mir-433, hsa-mir-378c, hsa-mir-513a-2, hsa-mir-658, hsa-mir-508, hsa-mir-384, hsa-mir-129-2, hsa-mir-106b, hsa-mir-769, hsa-mir-143, hsa-mir-1179, hsa-mir-190a, hsa-mir-147b,
hsa-mir-885, hsa-mir-503, hsa-mir-204, hsa-mir-154, hsa-mir-193a, hsa-mir-3163, hsa-mir-1246, hsa-mir-495, hsa-mir-124-1, hsa-mir-19b-2, hsa-mir-451b, hsa-mir-186, hsa-mir-3130-2, hsa-mir-548a-2, hsa-mir-323b, hsa-mir-493, hsa-mir-454, hsa-mir-938, hsa-mir-199b, hsa-mir-1245a, hsa-mir-135b, hsa-mir-199a-2, hsa-mir-105-2, hsa-mir-130b, hsa-mir-148b,
hsa-mir-514a-3, hsa-mir-218-2, hsa-mir-3179-2, hsa-let-7c, hsa-mir-329-2, hsa-mir-181c, hsa-mir-103b-1, hsa-mir-516a-1, hsa-mir-329-1, hsa-mir-378b, hsa-mir-490, hsa-mir-128-2, hsa-mir-599, hsa-mir-132, hsa-mir-500b, hsa-mir-654, hsa-mir-196b, hsa-mir-320b-2, hsa-mir-342, hsa-mir-1271, hsa-mir-1301, hsa-mir-941-1, hsa-mir-539, hsa-mir-532, hsa-mir-211,
hsa-mir-181b-1, hsa-mir-124-3, hsa-mir-635, hsa-mir-548d-2, hsa-mir-16-1, hsa-mir-181b-2, hsa-mir-567, hsa-mir-671, hsa-mir-521-1, hsa-mir-146a, hsa-mir-323a, hsa-mir-29a, hsa-mir-125b-2, hsa-mir-760, hsa-mir-526a-1, hsa-mir-183, hsa-mir-1233-1, hsa-mir-188, hsa-mir-632, hsa-mir-628, hsa-mir-506, hsa-mir-1181, hsa-mir-596, hsa-mir-22, hsa-mir-1183,
hsa-mir-625, hsa-mir-103a-1, hsa-mir-527, hsa-mir-611, hsa-mir-214, hsa-mir-1275, hsa-mir-483, hsa-mir-1231, hsa-mir-144, hsa-mir-200b, hsa-mir-3151, hsa-mir-608, hsa-mir-381, hsa-mir-142, hsa-mir-27b, hsa-mir-655, hsa-mir-422a, hsa-mir-513c, hsa-mir-1471, hsa-mir-622, hsa-mir-432, hsa-mir-33b, hsa-mir-4257, hsa-let-7f-1, hsa-mir-185,
hsa-mir-100, hsa-mir-216a, hsa-mir-3196, hsa-mir-30c-1, hsa-mir-338, hsa-mir-550a-1, hsa-mir-601, hsa-mir-582, hsa-mir-302d, hsa-mir-575, hsa-mir-148a, hsa-mir-103a-2, hsa-let-7d, hsa-mir-320c-1, hsa-mir-627, hsa-mir-593, hsa-mir-218-1, hsa-mir-21, hsa-mir-1266, hsa-mir-372, hsa-mir-520a, hsa-mir-550b-1, hsa-mir-378d-2, hsa-mir-205, hsa-mir-514a-2,
hsa-mir-564, hsa-mir-124-2, hsa-mir-513b, hsa-mir-30d, hsa-mir-3940, hsa-mir-1827, hsa-mir-19a, hsa-mir-30b, hsa-mir-450a-1, hsa-mir-512-1, hsa-mir-378h, hsa-mir-675, hsa-mir-602, hsa-mir-485, hsa-mir-374b, hsa-mir-660, hsa-mir-95, hsa-mir-648, hsa-mir-7-1, hsa-mir-29b-1, hsa-mir-1233-2, hsa-mir-98, hsa-mir-1297, hsa-mir-518c, hsa-mir-299,
hsa-mir-610, hsa-mir-511, hsa-mir-192, hsa-mir-507, hsa-mir-569, hsa-mir-320b-1, hsa-mir-1469, hsa-mir-1915, hsa-mir-202, hsa-mir-302c, hsa-mir-935, hsa-mir-1302-6, hsa-mir-26a-2, hsa-mir-24-2, hsa-mir-31, hsa-mir-193b, hsa-mir-206, hsa-mir-302b, hsa-mir-7-3, hsa-mir-484, hsa-mir-28, hsa-mir-30e, hsa-mir-20b, hsa-mir-1302-7, hsa-mir-147a,
hsa-mir-509-2, hsa-mir-1302-5, hsa-mir-130a, hsa-mir-133b, hsa-mir-933, hsa-mir-27a, hsa-mir-431, hsa-mir-379, hsa-mir-638, hsa-mir-550b-2, hsa-mir-200c, hsa-mir-509-1, hsa-mir-548a-1, hsa-mir-571, hsa-mir-489, hsa-mir-376a-1, hsa-mir-616, hsa-mir-141, hsa-mir-30a, hsa-mir-1285-1, hsa-mir-551a, hsa-mir-337, hsa-mir-449c, hsa-mir-491, hsa-mir-25,
hsa-mir-20a, hsa-mir-1305, hsa-mir-548d-1, hsa-mir-542, hsa-mir-519c, hsa-mir-23b, hsa-mir-105-1, hsa-mir-125b-1, hsa-mir-526a-2, hsa-mir-1287, hsa-mir-922, hsa-mir-24-1, hsa-mir-941-4, hsa-mir-376b, hsa-mir-32, hsa-mir-145, hsa-mir-1286, hsa-mir-1273c, hsa-mir-650, hsa-mir-369, hsa-mir-584, hsa-mir-410, hsa-mir-519d, hsa-mir-514a-1, hsa-mir-208a,
hsa-mir-718, hsa-mir-3186, hsa-mir-509-3, hsa-mir-1303, hsa-mir-450a-2, hsa-mir-668, hsa-mir-222, hsa-mir-1227, hsa-mir-10a, hsa-mir-136, hsa-mir-642b, hsa-mir-657, hsa-mir-455, hsa-mir-135a-1, hsa-mir-518a-2, hsa-mir-301a, hsa-mir-661, hsa-mir-621, hsa-mir-520b, hsa-mir-629, hsa-mir-128-1, hsa-mir-320d-1, hsa-mir-518a-1, hsa-mir-663a, hsa-mir-450b,
hsa-mir-331, hsa-mir-520e, hsa-mir-126, hsa-mir-153-1, hsa-mir-155, hsa-mir-302a, hsa-mir-619, hsa-mir-520c, hsa-mir-371a, hsa-mir-196a-2, hsa-mir-3179-1, hsa-let-7b, hsa-mir-570, hsa-mir-1296, hsa-mir-451a, hsa-let-7e, hsa-mir-153-2, hsa-mir-1293, hsa-mir-194-1, hsa-mir-184, hsa-mir-378f, hsa-mir-500a, hsa-mir-96, hsa-mir-424, hsa-mir-140,
hsa-mir-548c, hsa-mir-557, hsa-mir-590, hsa-mir-223, hsa-mir-637, hsa-mir-874, hsa-mir-449b, hsa-mir-550a-3, hsa-mir-18b, hsa-mir-518e, hsa-mir-34b, hsa-mir-345, hsa-mir-29c, hsa-mir-101-2, hsa-mir-26a-1, hsa-mir-1256, hsa-mir-378i, hsa-mir-1302-3, hsa-mir-93, hsa-mir-122, hsa-mir-9-2, hsa-mir-603, hsa-mir-320d-2, hsa-mir-34a, hsa-mir-646,
hsa-mir-16-2, hsa-mir-501, hsa-mir-2110, hsa-mir-1302-2, hsa-mir-107, hsa-mir-516b-2, hsa-mir-592, hsa-mir-1290, hsa-mir-449a, hsa-mir-944, hsa-mir-134, hsa-mir-1-2, hsa-mir-324, hsa-mir-383, hsa-mir-873, hsa-mir-30c-2, hsa-mir-1202, hsa-mir-152, hsa-mir-1234, hsa-mir-630, hsa-mir-1285-2, hsa-mir-633, hsa-mir-376a-2, hsa-mir-339, hsa-mir-374a,
hsa-mir-361, hsa-mir-544b, hsa-mir-146b, hsa-mir-663b, hsa-mir-325, hsa-mir-647, hsa-mir-519a-2, hsa-mir-497, hsa-mir-1322, hsa-mir-346, hsa-mir-19b-1, hsa-mir-520g, hsa-mir-595, hsa-mir-550a-2, hsa-mir-1229, hsa-mir-9-1, hsa-mir-452, hsa-mir-149, hsa-mir-1302-8, hsa-mir-297, hsa-mir-1207, hsa-mir-298, hsa-let-7a-3, hsa-mir-7-2, hsa-mir-425,
hsa-mir-378a, hsa-mir-941-3, hsa-mir-640, hsa-mir-515-2, hsa-mir-301b, hsa-mir-17, hsa-mir-103b-2, hsa-mir-487b, hsa-mir-34c, hsa-mir-520d, hsa-mir-574, hsa-mir-598, hsa-mir-429, hsa-mir-520h, hsa-mir-492, hsa-mir-378d-1, hsa-mir-524, hsa-mir-1245b, hsa-mir-26b, hsa-mir-1299, hsa-mir-182, hsa-mir-363, hsa-mir-92a-1, hsa-mir-624, hsa-mir-127,
hsa-mir-1302-4, hsa-mir-652, hsa-mir-577, hsa-mir-526b, hsa-mir-662, hsa-mir-15b, hsa-mir-208b, hsa-mir-600, hsa-mir-106a, hsa-mir-744, hsa-mir-1224, hsa-mir-217, hsa-mir-135a-2, hsa-mir-1249, hsa-mir-365b, hsa-mir-711, hsa-mir-224, hsa-mir-302e, hsa-mir-510, hsa-mir-375, hsa-mir-216b
